# TERF1 human tf ARCHS4 coexpression

Organism: Homo sapiens
Source: Enrichr library ARCHS4 TFs Coexp
Set type: genes whose expression correlates most with the named gene across public RNA-seq samples
Resource: http://amp.pharm.mssm.edu/archs4

Genes (299):
AASS, ABHD12B, ABRACL, ACAT2, ACVR2B, ADAMTS19, ADH5, AK4, AKIRIN1, ALDH7A1, ANKRD18CP, ANOS1, ANP32E, AP1M2, APELA, ARID3B, ATIC, B3GNT7, BAG4, BCAT1, BEND3, BNIP3P17, BUB1B, BUB3, C11orf58,
C13orf42, C18orf54, CCDC138, CCNC, CD24, CDC123, CDC6, CEBPZ, CECR2, CENPU, CFAP95, CHEK1, CHEK2, CHST4, CKS1B, CKS2, CLN8, CNIH4, CNMD, CPSF3, CRIP3, CRIPTO, CRIPTO3, CRYGEP, CSE1L,
CTBP2, CXADR, CYP2S1, DCAF13, DCP2, DCPH1, DDX18, DEPDC1B, DGKK, DHX33, DNMT3A, DNMT3B, DPPA4, DPY30, DSCC1, EEF1E1, EIF1AX, EIF4E, ELOVL6, EPHA1, EPHX3, ERCC6L, ERVMER34-1, ESF1, ESRP1,
EXOSC8, EXTL2, FKBP3, FLVCR1, FOXD3, FOXH1, FRAS1, FZD7, G3BP1, GABRB3, GCNT2, GFPT2, GGCT, GINS1, GJC1, GLB1L3, GMNN, GPATCH4, GPR176, GRID2, GULP1, H2AZ1, HAUS1, HDAC2, HELLS,
HHLA1, HLA-DPB2, HMGB3, HNRNPA2B1, HSP90AB1, HSPD1, HSPE1, HTR7, IARS1, IDH1, IGF2BP1, IGF2BP3, ILF2, JADE1, JARID2, KCNG3, KCTD14, KIF20B, KLHDC7A, KNOP1, LARGE2, LARP7, LARS1, LDHB, LIN28A,
LOC102724560, LRAT, LRRK1, LRRN1, LSM12, LSM3, MAD2L1, MAD2L2, MAK16, MFAP2, MGST1, MIS18A, MRPL13, MRPL3, MRPL39, MRPL42, MRPL50, MRPS9, MSH2, MT-CO2, MTA3, MTAP, MTHFD2, MTND1P19, MYH10,
NAA15, NAE1, NANOG, NASP, NFYB, NIFK, NLGN4X, NLN, NOP10, NOP58, NPM1, NR6A1, NUDT15, NUP54, OR7E12P, ORC1, PAICS, PAK1IP1, PARPBP, PAWR, PFDN4, PHC1, PHGDH, PIMREG, PMAIP1,
PODXL, POLR3G, POU2F1, POU5F1, PPAT, PRDM14, PRDX1, PRDX3, PRPF40A, PSAT1, PSIP1, PSMA2, PSMA3, PSMA4, PSMB5, PSMB6, PSMD11, PSMD14, PTMA, PUM3, PUS7, QSER1, RAD54B, RAN, RASL11B,
RBPMS2, RCC2, RFC4, ROR1, RP11-240B13.2, RP11-277E18.2, RP11-486M3.3, RP11-701H24.9, RPF2, RPL39L, RPP30, RRAS2, RRP15, RTRAF, SAAL1, SALL2, SALL4, SARNP, SEMA6A, SEPHS1, SET, SFRP1, SFRP2, SINHCAF, SKA3,
SKIL, SLC16A1, SLC39A10, SLC7A3, SLIRP, SMARCC1, SMC3, SMPDL3B, SNRPA1, SNRPD1, SNRPE, SNRPF, SNRPG, SNRPN, SRP9, SRSF10, SRSF3, SRSF7, SSB, SSBP1, STK26, SUMO1, SUMO2, SUPT16H, SYT6,
TARS1, TCF7L1, TENT5B, TET1, TGIF1, THRAP3, TIMCC, TLK1, TMEM167A, TMEM177, TMEM97, TMX1, TOMM5, TRIM71, TRIML2, TRMT10C, TSR1, UBE2N, UBE2V2, UGP2, UGT3A2, USO1, USP44, VASH2, VRTN,
VSIG10, WDHD1, WDR12, WWC2, XRCC5, ZBTB44, ZFP42, ZIC2, ZIC5, ZNF121, ZNF195, ZNF281, ZNF587B, ZNF649, ZNF714, ZNF732, ZNF738, ZNF770, ZNF814, ZNF826P, ZNF850, ZNF93, ZSCAN10, ZWILCH
